protein kinase binding
Gallus gallus, Gene Ontology annotations

Binding to a protein kinase, any enzyme that catalyzes the transfer of a phosphate group, usually from ATP, to a protein substrate.

Identifier: GO:0019901
Parent terms: is a kinase binding
Child terms with annotated genes: protein kinase C binding (24); JUN kinase binding (5); mitogen-activated protein kinase kinase binding (4); mitogen-activated protein kinase kinase kinase binding (7); protein kinase A catalytic subunit binding (9); protein kinase B binding (5); mitogen-activated protein kinase binding (16); protein serine/threonine kinase binding (16); protein tyrosine kinase binding (68)
Aspect: molecular function
Evidence codes: IBA biological aspect of ancestor; IEA electronic annotation; IPI physical interaction; ISS sequence or structural similarity

Genes annotated directly (3):
- DNAJC3 (DnaJ heat shock protein family (Hsp40) member C3): enables, ISS
- STAT3 (signal transducer and activator of transcription 3): enables, ISS
- STK11 (serine/threonine kinase 11): enables, IPI with PRKAA2, PRKAA1 PMID:17213310

Genes annotated directly: enables, IEA (192):
ADD2, MAP3K5, CALM1, SPG11, FAF1, TFRC, CIR1, HSF1, TPX2, RFFL, A0A8V0XAB0, PPP1CC, MSN, ADRA2A, CNTLN, PTPN6, SASH1, CNPPD1, A0A8V0YXK2, NR4A3, BECN1, SIKE1, TOM1L1, KIF14, AURKB,
EEF1A1, CCNA2, CENPJ, DAB2IP, HDAC7, PRC1, GRB7, PIWIL1, PAX6, CDK9, MYH7, SQSTM1, ARHGEF7, PTPRC, WARS, KIF13B, TRIP4, CNKSR2, PDGFRB, ZC3HC1, CCNK, MAPK8IP1, HSPB1, USP37, ILK,
SMCR8, NEK6, TNIP2, CRY2, ADIPOR1, RAB11FIP2, RPTOR, CDK13, ITGB1BP1, CDH2, TRPV4, CIT, FRMD5, RYR2, FOXM1, GSKIP, KIZ, RPS6KA3, PARP1, RGCC, ATF4, PTPRK, VRK2, SREBF1, KSR1,
HSP90AB1, LATS1, A0A8V0YNK0, PTPN23, SLC12A2, TELO2, KIF11, PAK2, MAP3K1, MAPKAP1, UFL1, TRIB1, HNRNPA0, MLKL, ACSL3, MAP3K2, IQSEC1, DVL1, ATP1B1, TCF7L2, EEF1A2, EPHA1, MAP3K7, PRDX3, CYLD,
IRAK4, SKAP1, ESR1, HIF1A, FIRRM, TBL2, CCNY, STRIP1, MEF2A, RNF138, RCC2, CLTC, CDK5RAP2, BAG5, TRAF4, MAPK4, PARN, IRF5, APC, PLK1, CDK12, PPP1R12A, CDC37, RBBP6, PPP1R12B,
RPS6, A0A8V0ZUU8, CEP43, A0A8V0ZVG0, CDC25A, PRKAR2B, NEK9, BICD1, CCNT1, CSPG4, CDKN1B, AP1B1, CCND3, A0A8V0ZGA5, FERMT2, LCK, GATA6, TEX14, TBC1D14, VRK1, MAML1, QARS, FBXO5, WNK1, ANK2,
GRB2, MAP3K12, NEFH, TP73, NR3C1, CTNNB1, TPCN2, CD28, TMEM173, BCL2L1, LLGL1, PKD1, CEP152, CTBP2, HCLS1, FBXW5, SV2A, SIK1, A0A8V0YJ50, RPS7, YWHAZ, EXOC2, PFKFB2, DCTN2, AKAP7,
KAT2B, ZFYVE26, SRCIN1, FGR, NSF, TOM1L2, RACGAP1, JAK2, SPRY2, BCAR1, CDK5RAP3, ATF2, PARK2, PLCG1, TRAF2, ACTA2, UTRN

Genes annotated directly: enables, IBA; IEA (26):
- GPRC5B (G protein-coupled receptor class C group 5 member B)
- PTPN1 (protein tyrosine phosphatase non-receptor type 1)
- CDC42 (cell division cycle 42)
- TRAP1 (TNF receptor associated protein 1)
- SPRED1 (sprouty related EVH1 domain containing 1)
- ITGB2 (integrin subunit beta 2)
- AXIN1 (axin 1)
- PTPRR (protein tyrosine phosphatase, receptor type R)
- RAC1 (ras-related C3 botulinum toxin substrate 1 (rho family, small GTP binding protein Rac1))
- CDK5R1 (cyclin dependent kinase 5 regulatory subunit 1)
- STAP1 (signal transducing adaptor family member 1)
- SFN (stratifin)
- FAM83A (family with sequence similarity 83 member A)
- IBTK (inhibitor of Bruton tyrosine kinase)
- BORA (bora, aurora kinase A activator)
- NBEA (neurobeachin)
- PRKAG2 (protein kinase AMP-activated non-catalytic subunit gamma 2)
- SACK1B (scaffolding CK1 anchoring protein B)
- PRKRIP1 (PRKR interacting protein 1 (IL11 inducible))
- DNAJA3 (DnaJ heat shock protein family (Hsp40) member A3)
- SACK1H (scaffolding CK1 anchoring protein H)
- PTPN2 (protein tyrosine phosphatase non-receptor type 2)
- CAV1 (caveolin 1)
- CAV2 (caveolin 2)
- PRKAG1 (protein kinase AMP-activated non-catalytic subunit gamma 1)
- RB1CC1 (RB1 inducible coiled-coil 1)

Genes annotated directly: enables, IBA (37):
ACTB, ACTG1, ACTG1L, ATG101, AXIN2, CAMK2N1, CDK5R2, DLG1, DLG2, DLG3, FAM212A, FAM83D, FAM83G, INKA2, ITGB1, LOC107056274, LRBA, LRRC7, PDCD10, PRKAB1, PTPN5, PTPN7, RAC2, RHOA, RHOBTB1,
RHOC, RHOD, RHOG2, RHOH, RHOJ, RHOQ, RHOU, RHOV, RND2, RND3, SACK1F, SCRIB

Genes annotated directly: enables, IEA; IBA (4):
A0A8V0X828 A0A8V0Z9W4 DOK7 FBXO7

Further genes annotated to more specific terms (125):
A0A8V0XIK0, A0A8V0YM76, ABL1, ADCY6, ALKAL2, ANGPT2, ANGPT4, APP, ARHGEF16, ARTN, ATF7, ATVR1, BACE1, BANK1, BCL10, BIRC8, BMPR2, CAB39, CAPN2, CASS4, CBL, CBLB, CCDC102B, CCDC88A, CD247,
CDC6, CDH5, CPNE3, CRK, CSK, DACT1, DACT2, DGKQ, DNAJB2, DOCK4, DOK2, DSCAM, DSP, DUSP1, DUSP10, DUSP16, DUSP22, EPHA4, ERBB2, EZR, FRS2, FRS3, GAB2, GAS6, GCH1,
GDNF, GPX1, GRB14, HDAC9, HYAL2, IRS4, ITGAV, ITGB3, KCNQ1, KHDRBS1, KSR2, LDB3, LOC107051846, LRP4, MAPK14, MAPK8IP3, MAPKAPK2, MAPKAPK5, MAPRE1, MAPRE3, MARVELD3, MST1, MYOC, NBR1, NCK1,
NEDD9, NELL1, NELL2, NRTN, PCNA, PICK1, PIK3R2, PINK1, PITPNM1, PITPNM2, PITPNM3, PKN3, PKP2, PPEF2, PPM1D, PRKAR1A, PRKAR2A, PRKCB, PRKCDBP, PRKG2, PRR7, PTPN11, PTPN14, RACK1, RARA,
RNF13, RNF41, ROR2, SH2B1, SH2B3, SHC1, SHC2, SHC3, SHC4, SIRT1, SLC12A1, SLC12A3, SMO, SOX9, STK38, TCF3, TIRAP, TJP2, TNIP1, TPR, TRADD, TRAF6, TWF2, YWHAG, ZPR1
